dorsal aorta morphogenesis
Danio rerio, Gene Ontology annotations

The process in which the anatomical structures of the dorsal aorta are generated and organized. The dorsal aorta is a blood vessel in a single-pass circulatory system that carries oxygenated blood from the gills to the rest of the body. In a single-pass circulatory system blood passes once through the heart to supply the body once.

Identifier: GO:0035912
Parent terms: is a aorta morphogenesis; part of dorsal aorta development
Aspect: biological process
Evidence codes: IGI genetic interaction; IMP mutant phenotype

Genes annotated directly (5):
- gata2a (GATA binding protein 2a): acts upstream of or within, IMP PMID:21937602
- smo (smoothened, frizzled class receptor): acts upstream of or within, IMP PMID:20193674
- amotl2a (angiomotin like 2a): acts upstream of or within, IGI with ZFIN:ZDB-MRPHLNO-070530-2, ZFIN:ZDB-MRPHLNO-151216-3 PMID:24806444; IMP PMID:24806444
- amotl2b (angiomotin like 2b): acts upstream of or within, IGI with ZFIN:ZDB-MRPHLNO-070530-2, ZFIN:ZDB-MRPHLNO-151216-3 PMID:24806444; IMP PMID:24806444
- hey2 (hes related family bHLH transcription factor with YRPW motif 2): acts upstream of or within, IMP PMID:10710309; IMP PMID:7584985
